Organism: Mus musculus
Source: Gene Ontology annotations
Aspect: biological process
Evidence codes: IDA direct assay; IEA electronic annotation; IMP mutant phenotype; ISO sequence orthology; ISS sequence or structural similarity; NAS non-traceable author statement

Genes annotated directly (14):
- Camk1 (calcium/calmodulin-dependent protein kinase I): involved in, IEA; ISO
- Eif5a (eukaryotic translation initiation factor 5A): involved in, ISO
- Lama1 (laminin, alpha 1): involved in, NAS PMID:26555376
- Lama2 (laminin, alpha 2): involved in, NAS PMID:26555376
- Lamb1 (laminin B1): involved in, NAS PMID:26555376
- Lamb2 (laminin, beta 2): involved in, NAS PMID:26555376
- Lamc1 (laminin, gamma 1): involved in, NAS PMID:26555376
- Maml1 (mastermind like transcriptional coactivator 1): involved in, IMP PMID:16510869
- Mdm2 (MDM2 proto-oncogene): involved in, IMP PMID:25720496
- Myod1 (myogenic differentiation 1): involved in, IDA PMID:16901893; IEA; ISO
- Nid1 (nidogen 1): involved in, NAS PMID:26555376
- Rbm4 (RNA binding motif protein 4): involved in, ISS; IEA; ISO
- Setd3 (SET domain containing 3): acts upstream of or within, IMP PMID:21832073
- Tarbp2 (TARBP2, RISC loading complex RNA binding subunit): acts upstream of or within, IMP PMID:27159388

Complexes and other annotated entities (3):
- Laminin111-nidogen complex: involved in, NAS PMID:26555376
- Laminin211-nidogen complex: involved in, NAS PMID:26555376
- Laminin221-nidogen complex: involved in, NAS PMID:26555376

Further genes annotated to more specific terms (73):
Actn3, Adrb1, Akap6, Arrb2, Atp11a, Bcl2, Bmp10, Bmp4, Cav3, Ccn4, Csrp3, Cth, Cyp26b1, Ddx39b, Edn1, Efemp2, Efnb2, Eng, Ep300, Epc1, Fdps, Gper1, Gsk3b, Hamp, Hamp2,
Hopx, Igf1, Kat2a, Kit, Lmod3, Mamstr, Mapk14, Mef2c, Mesp1, Mmp14, Mtor, Myf5, Myf6, Mylk3, Myocd, Myog, Nek5, Neu2, Notch1, Notch2, Notch4, Nr3c1, Nrg1, Olfm2, Parp2,
Pias1, Piezo1, Pin1, Pin1rt1, Prkd1, Prox1, Rbm24, Shh, Shox2, Sirt1, Slc25a4, Smarcd3, Smyd1, Sod2, Tbx1, Tgfb1, Thra, Tmsb4x, Trim32, Trip10, Trpv1, Tshz3, Wnt3a

GO term: positive regulation of muscle cell differentiation
Any process that activates or increases the frequency, rate or extent of muscle cell differentiation.
Identifier: GO:0051149
Synonyms: up regulation of muscle cell differentiation; up-regulation of muscle cell differentiation; upregulation of muscle cell differentiation
Parent terms: is a positive regulation of cell differentiation; is a regulation of muscle cell differentiation
Regulates: positively regulates muscle cell differentiation
Child terms with annotated genes: positive regulation of smooth muscle cell differentiation (18); positive regulation of striated muscle cell differentiation (61)
